# dilated cardiomyopathy 1BB

Organism: Xenopus laevis
Source: Alliance of Genome Resources disease annotations
Evidence codes: IEA electronic annotation

A dilated cardiomyopathy that has material basis in mutation the DSG2 gene on chromosome 18q12.1.

Associated genes (2):
- dsg2.L (desmoglein 2 L homeolog): implicated via orthology, IEA based on DSG2 (Hsa)
- dsg2.S (desmoglein 2 S homeolog): implicated via orthology, IEA based on DSG2 (Hsa)

Identifier: DOID:0110458
Synonyms: CMD1BB; familial isolated dilated cardiomyopathy
Parent terms: is a monogenic disease; is a dilated cardiomyopathy
